Organism: Homo sapiens
Source: Rat Genome Database disease ontology annotations
Evidence codes: EXP inferred from experiment; IAGP association of genotype and phenotype; IEP expression pattern

Genes annotated directly (9):
- ABCB1 (ATP binding cassette subfamily B member 1): severity, IEP PMID:18756548
- CD274 (CD274 molecule): disease progression, IEP PMID:27595782
- CFLAR (CASP8 and FADD like apoptosis regulator): EXP from CTD PMID:15924153
- FAS (Fas cell surface death receptor): IAGP PMID:12466128
- GPX3 (glutathione peroxidase 3): treatment, IEP PMID:29496492
- JAK3 (Janus kinase 3): EXP from CTD PMID:22705984
- PRDM1 (PR/SET domain 1): disease progression, IEP PMID:24438193
- STAT3 (signal transducer and activator of transcription 3): IEP PMID:17225522
- STAT5B (signal transducer and activator of transcription 5B): EXP from CTD PMID:29200404

Disease: nasal type extranodal NK/T-cell lymphoma
A mature T-cell and NK-cell lymphoma that is characterized by an often angiocentric and angiodestructive cellular infiltrate composed of EBV positive NK/T cells.
Identifier: DOID:0080797
Synonyms: extranodal NK-T-cell lymphoma; Extranodal NK T Cell Lymphoma, Nasal; Extranodal NK T Cell Lymphoma, Nasal and Nasal Type; Extranodal NK-T-Cell Lymphomas
Parent terms: is a mature T-cell and NK-cell lymphoma; is a T-cell non-Hodgkin lymphoma; is a nasal cavity cancer
